Organism: Xenopus tropicalis
Source: Gene Ontology annotations
Aspect: molecular function
Evidence codes: IBA biological aspect of ancestor; ISS sequence or structural similarity

Genes annotated directly (4):
- slc38a2 (solute carrier family 38 member 2): enables, ISS
- slc6a15 (solute carrier family 6 (neutral amino acid transporter), member 15): enables, IBA
- slc6a20 (solute carrier family 6 (proline IMINO transporter), member 20): enables, IBA
- slc6a7 (solute carrier family 6 member 7): enables, IBA

GO term: proline:sodium symporter activity
Enables the transfer of a solute or solutes from one side of a membrane to the other according to the reaction: proline(out) + Na+(out) = proline(in) + Na+(in).
Identifier: GO:0005298
Synonyms: sodium/proline symporter activity
Parent terms: is a amino acid:sodium symporter activity; is a organic acid:sodium symporter activity; is a carboxylic acid transmembrane transporter activity
